Chromosome 8 monosomy 8p
Homo sapiens, Enrichr library Rare Diseases AutoRIF Gene Lists

Set type: genes associated with a disease
Resource: https://amp.pharm.mssm.edu/geneshot/

Genes (10):
ANK1, ERG, FGFR1, GATA4, MOS, NKX3-1, PTEN, PTER, SRY, TMPRSS2
